# P4

Organism: Caenorhabditis elegans
Source: WormBase anatomy annotations

The fourth (count from anterior-most) of twelve postembryonic blast cells for ventral cord motorneurons, ventral hypodermis, vulva, male preanal ganglion; ventral hypodermis in L1.

Genes expressed here (37):
- apr-1 (Adenomatous polyposis coli protein;Adenomatous polyposis coli protein-related protein 1): WBPaper00003991
- ceh-20 (Homeobox protein ceh-20): WBPaper00025016
- cul-2 (Cullin-2): WBPaper00003829
- cye-1 (G1/S-specific cyclin-E): WBPaper00005708
- daf-12 (Nuclear hormone receptor HR3;Nuclear hormone receptor family member daf-12): WBPaper00004181
- daf-3 (Smad protein daf-3): WBPaper00002915
- dpy-19 (C-mannosyltransferase dpy-19): WBPaper00004437
- dpy-7 (Cuticle collagen dpy-7): WBPaper00002736
- egl-18 (Putative transcription factor egl-18): WBPaper00006429
- elt-3 (Transcription factor elt-3): WBPaper00003515
- ets-4 (Transcription factor ets-4): WBPaper00004512
- hbl-1 (C2H2-type domain-containing protein;Hunchback-like protein): WBPaper00003392; WBPaper00005909
- hlh-3 (Helix-loop-helix protein 3): WBPaper00031977
- let-502 (Rho-associated protein kinase let-502): WBPaper00003517
- let-70 (Ubiquitin-conjugating enzyme E2 2): WBPaper00002501
- lin-14 (Protein lin-14): WBPaper00001137; WBPaper00001468
- lin-39 (Homeobox protein lin-39): WBPaper00027035
- lpr-1 (Lipocalin domain-containing protein;Lipocln_cytosolic_FA-bd_dom domain-containing protein): WBPaper00032973
- mab-5 (Homeobox protein mab-5): uncertain, WBPaper00001639
- mel-11 (cGMP-dependent protein kinase interacting domain-containing protein): WBPaper00003517
- mig-15 (Serine/threonine-protein kinase mig-15): uncertain, WBPaper00032247
- nhr-25 (Nuclear hormone receptor family member nhr-25): WBPaper00004124
- nhr-40 (Nuclear hormone receptor family member nhr-40): WBPaper00028428
- nos-2 (Nanos-type domain-containing protein): WBPaper00003762
- pal-1 (Homeobox protein pal-1): WBPaper00040986
- plx-1 (Sema domain-containing protein): WBPaper00005257
- pos-1 (RNA-binding protein pos-1): WBPaper00003382
- psa-3 (Transcriptional coregulator psa-3): WBPaper00027741
- qua-1 (Protein qua-1): WBPaper00027129
- ref-2 (Zinc finger transcription factor ref-2): WBPaper00005355; WBPaper00029055; WBPaper00042262 | uncertain, WBPaper00033076
- unc-40 (Netrin receptor unc-40): WBPaper00002571
- unc-6 (Netrin unc-6): WBPaper00002378; WBPaper00036072
- unc-73 (CRAL-TRIO domain-containing protein;DH domain-containing protein;Rho guanine nucleotide exchange factor 26;Triple functional domain protein): WBPaper00003027; WBPaper00026785
- unc-83 (KASH domain-containing protein;Nuclear migration protein unc-83): WBPaper00005053
- vab-15 (Homeobox protein vab-15): WBPaper00004685
- wrt-8 (Warthog protein 8 N-product): WBPaper00003717
- xnd-1 (X chromosome NonDisjunction factor): WBPaper00048566

Identifier: WBbt:0006773
Parent terms: is a ventral cord blast cell
